Organism: Saccharomyces cerevisiae
Source: Enrichr library PPI Hub Proteins
Set type: proteins that physically interact with the named protein or belong to its complex
Resource: http://amp.pharm.mssm.edu/X2K

Genes (225):
TTI2, RIX7, SSD1, MAG2, LYS20, CWC27, SSL1, SRB6, NHP2, EDC3, COG7, PAM1, YSP3, LYS2, HSP104, RPP2A, ALO1, PAN1, GFA1, TGL5, UTP4, POL2, RRG8, EFG1, PCS60,
SIR4, CTI6, RPB10, VIP1, RIO1, GDE1, RPB11, CIC1, MET12, SUB2, SRB5, HTB1, PSF2, CDC28, PRT1, UBP15, MYO4, AKR2, TPD3, TAH1, UTP10, VOA1, HXT7, ALD5, NUP133,
ICL2, DSS1, FES1, UBR1, FUN12, SKI6, DPH1, LSM5, PYK2, IWR1, UBP2, BDF1, PRO3, TAF14, TYW1, CWP1, ENO1, FLC2, FRA1, PPH21, AGP1, ORC6, RPN1, RET2, NOP7,
RSC1, RPC31, TDP1, CYS3, OCA1, PAT1, REI1, SSB1, SGM1, HCA4, ENP1, PRE2, THS1, ERB1, TRM44, RAD1, SSB2, MKK1, RPG1, NAT1, SIT4, APC11, LSM3, ACS2, SBA1,
SAC1, BRE1, KTI11, HTA1, ERG3, RPC34, TOP2, ROT1, APM3, RPB9, PFS2, ASK10, UBC11, IST2, SWR1, MES1, PPH3, FMT1, SSF1, ASF1, ROX1, DSN1, RPP0, RPC37, DIS3,
PUF6, SGV1, STO1, CDC24, SGF11, FAR7, COR1, OYE2, REB1, CTR86, CPA1, FUN19, TRM3, OST3, RFA1, SSZ1, OGG1, SDA1, DRS1, NIS1, MIS1, HPC2, PAN3, BUD13, SEC23,
SDS23, THO2, PGI1, CDC55, MMS21, NAP1, ARC40, DPH2, POL5, KIN3, SSA1, SFH1, BRR2, URN1, PFK1, CBC2, RRP45, CTF19, GCN3, SLN1, PEX28, ENS2, HPR1, YLF2, RPO21,
AVL9, BCH1, SEC28, PXL1, ROM2, TVP38, RSC4, VAN1, RCO1, HHF1, ACC1, ADE6, MDH1, CYS4, LSG1, CTK2, GAR1, BMH1, MGE1, TIM44, TAF8, MAK31, PHO86, CDC34, YIH1,
COQ1, MDM20, PEP8, RTS1, UFD2, ILS1, UBP10, SAW1, SER33, CDC73, DNA2, CSL4, SSA2, KAE1, MSS51, HHT1, AIM2, POL3, PWP1, RPC40, HTA2, TOP1, YPK1, NUP2, RTT101

Gene set: SSC1
